Diabetic Cystopathy
Homo sapiens, Rat Genome Database disease ontology annotations

Identifier: DOID:9004953
Synonyms: diabetic bladder; diabetic bladder dysfunction
Parent terms: is a bladder disease; is a Diabetes Complications
Evidence codes: ISO sequence orthology

Genes annotated directly (3):
- AIFM1 (apoptosis inducing factor mitochondria associated 1): ISO PMID:20879002
- BAD (BCL2 associated agonist of cell death): treatment, ISO PMID:23129268
- CASP12 (caspase 12 (gene/pseudogene)): ISO PMID:26370333
